Therapeutic Target Database, literature-reported target

Drugs by highest clinical status
Investigative: PMID23147077C10 (inhibitor)

Function: Component of a protein kinase signal transduction cascade. Activates the JNK, but not ERK or p38 kinase pathways.
EC number: EC 2.7.11.25
Synonyms: MAP3K6
Gene: MAP3K6
Target: Apoptosis signal-regulating kinase 2 (MAP3K6)
